Organism: Homo sapiens
Source: miEAA, NPInter mature

microRNAs (41):
hsa-miR-125a-3p hsa-miR-130a-3p hsa-miR-130b-3p hsa-miR-154-3p hsa-miR-182-3p hsa-miR-199a-5p hsa-miR-199b-5p hsa-miR-19b-1-5p hsa-miR-200b-5p hsa-miR-200c-3p hsa-miR-205-5p hsa-miR-223-3p hsa-miR-224-5p hsa-miR-23a-3p hsa-miR-23b-3p hsa-miR-23c hsa-miR-31-5p hsa-miR-323a-3p hsa-miR-324-3p hsa-miR-329-3p hsa-miR-335-3p hsa-miR-33a-3p hsa-miR-33b-3p hsa-miR-342-3p hsa-miR-362-5p
hsa-miR-370-3p hsa-miR-371a-3p hsa-miR-375-3p hsa-miR-377-3p hsa-miR-382-5p hsa-miR-409-5p hsa-miR-429 hsa-miR-452-3p hsa-miR-454-3p hsa-miR-500b-5p hsa-miR-5195-3p hsa-miR-520f-3p hsa-miR-668-3p hsa-miR-708-3p hsa-miR-758-3p hsa-miR-9-5p

microRNA set: NONHSAG026435
